Organism: Mus musculus
Source: Gene Ontology annotations
Aspect: biological process
Evidence codes: IEA electronic annotation; IMP mutant phenotype; ISO sequence orthology

Genes annotated directly (2):
- Dact1 (dishevelled-binding antagonist of beta-catenin 1): involved in, IEA; ISO
- Sox9 (SRY (sex determining region Y)-box 9): involved in, IMP PMID:15132997

GO term: negative regulation of beta-catenin-TCF complex assembly
Any process that stops, prevents or reduces the frequency, rate or extent of beta-catenin-TCF complex assembly.
Identifier: GO:1904864
Synonyms: down regulation of beta-catenin-TCF complex assembly; down regulation of beta-catenin-TCF complex formation; down-regulation of beta-catenin-TCF complex assembly; down-regulation of beta-catenin-TCF complex formation; downregulation of beta-catenin-TCF complex assembly; downregulation of beta-catenin-TCF complex formation
Parent terms: is a negative regulation of protein-containing complex assembly; is a regulation of beta-catenin-TCF complex assembly
Regulates: negatively regulates beta-catenin-TCF complex assembly
